Set: ANASTROZOLE
Species: Homo sapiens
Database: Enrichr library DGIdb Drug Targets 2024
Set type: protein targets of a drug or compound
Resource: https://dgidb.org/

Genes (11):
CLDN11, CYP19A1, CYP1B1, DLG2, ERBB2, ESR1, IGF2, MAP4K4, PGR, TUBB1, ZNF613
